3-methylcrotonyl-CoA carboxylase 1 deficiency
Saccharomyces cerevisiae S288C, Alliance of Genome Resources disease annotations

A 3-Methylcrotonyl-CoA carboxylase deficiency that has material basis in homozygous or compound heterozygous mutation in the gene encoding the alpha subunit of 3-methylcrotonyl-CoA carboxylase on chromosome 3q27.

Identifier: DOID:0080579
Synonyms: 3 alpha methylcrotonylglycinuria 1; 3-Methylcrotonylglycinuria I; MCC1D; MCC1 deficiency; MCCD Type 1; methylcrotonoyl-CoA carboxylase 1 deficiency
Parent terms: is a 3-methylcrotonyl-CoA carboxylase deficiency
Evidence codes: IEA electronic annotation

Associated genes (1):
- DUR12 (bifunctional urea carboxylase/allophanate hydrolase): implicated via orthology, IEA based on MCCC1 (Hsa)
